Organism: Gallus gallus
Source: miEAA, miRBase Seed family mature

microRNAs (1):
gga-miR-219b

microRNA set: ACAAGAA
